Organism: Homo sapiens
Source: miEAA, NPInter mature

microRNAs (4):
hsa-miR-6893-3p, hsa-miR-454-3p, hsa-miR-301b-3p, hsa-miR-301a-3p

microRNA set: BMP6P1
